Disease: hypotrichosis 1
Species: Homo sapiens
Database: Rat Genome Database disease ontology annotations
Description: A hypotrichosis that has material basis in a autosomal dominant mutation of the APCDD1 gene on chromosome 18p11.22.
Identifier: DOID:0110698
Synonyms: APCDD1-RELATED CONDITION; hereditary generalized hypotrichosis simplex; hereditary generelized hypotrichosis simplex; hereditary hypotrichosis simplex; HHS; HTS
Parent terms: is a autosomal dominant disease; is a hypotrichosis
Evidence codes: EXP inferred from experiment; IAGP association of genotype and phenotype

Genes annotated directly (5):
- APCDD1 (APC down-regulated 1): EXP from CTD PMID:20393562; IAGP from ClinVar; IAGP from OMIM; 3 more
- CDH3 (cadherin 3): IAGP from ClinVar
- ERCC2 (ERCC excision repair 2, TFIIH core complex helicase subunit): IAGP from ClinVar PMID:19931493
- LPAR6 (lysophosphatidic acid receptor 6): EXP from CTD PMID:18297070
- SNRPE (small nuclear ribonucleoprotein polypeptide E): IAGP PMID:23246290
